Set: GOBP_MITOCHONDRIAL_RESPIRATORY_CHAIN_COMPLEX_ASSEMBLY
Species: Homo sapiens
Database: MSigDB 2026.2.Hs, GO biological process
Description: mitochondrial respiratory chain complex assembly
Exact source: GO:0033108

Members (100):
ACAD9, AIFM1, ATP23, ATP5F1D, ATPAF1, ATPAF2, BCS1L, CEP89, CHCHD4, CHCHD7, CMC1, COA1, COA3, COA4, COA5, COA6, COA7, COA8, COX11, COX14, COX16, COX17, COX18, COX19, COX20,
COX7A1, COX7A2L, DMAC1, DMAC2, ECSIT, FASTKD3, FMC1, FOXRED1, FXN, HIGD1A, HIGD1B, HIGD1C, HIGD2A, HIGD2B, LYRM2, LYRM7, MIURF, MT-ND1, MT-ND2, MT-ND4, MT-ND5, MT-ND6, MTLN, NDUFA13, NDUFA6,
NDUFAF1, NDUFAF2, NDUFAF3, NDUFAF4, NDUFAF5, NDUFAF6, NDUFAF7, NDUFAF8, NDUFC2, NDUFS1, NDUFS2, NDUFS3, NDUFS4, NDUFS5, NDUFS7, NDUFS8, NUBPL, OCIAD2, OMA1, OXA1L, PET100, PET117, PNKD, RAB5IF, SCO1,
SCO2, SDHAF1, SDHAF2, SDHAF3, SDHAF4, SLC25A33, SMIM20, STMP1, SURF1, TIMM21, TIMMDC1, TMEM126A, TMEM126B, TMEM186, TMEM223, TMEM242, TMEM70, TTC19, UQCC1, UQCC2, UQCC3, UQCC4, UQCC5, UQCC6, UQCRFS1
